Organism: Rattus norvegicus
Source: Gene Ontology annotations
Aspect: biological process
Evidence codes: ISO sequence orthology

Genes annotated directly (1):
- Ece1: involved in, ISO

GO term: endothelin maturation
The process leading to the attainment of the full functional capacity of endothelin by conversion of Big-endothelin substrate into mature endothelin.
Identifier: GO:0034959
Parent terms: is a peptide hormone processing; part of regulation of systemic arterial blood pressure by endothelin
